spindle microtubule
Sus scrofa, Gene Ontology annotations

Any microtubule that is part of a mitotic or meiotic spindle; anchored at one spindle pole.

Identifier: GO:0005876
Parent terms: is a microtubule; part of spindle
Child terms with annotated genes: astral microtubule (9); polar microtubule (4); kinetochore microtubule (10); mitotic spindle microtubule (10)
Aspect: cellular component
Evidence codes: IBA biological aspect of ancestor; IEA electronic annotation; ISS sequence or structural similarity

Genes annotated directly (6):
- ARL3 (ADP ribosylation factor like GTPase 3): located in, ISS
- BIRC5 (baculoviral IAP repeat containing 5): located in, ISS
- KIF11 (kinesin family member 11): colocalizes with, IEA | is active in, IBA
- CENPV (centromere protein V): is active in, IEA
- PLK1 (polo like kinase 1): colocalizes with, IEA
- PSRC1 (proline and serine rich coiled-coil 1): colocalizes with, IBA

Genes annotated directly: is active in, IBA | located in, IEA (6):
- CSNK1D (casein kinase 1 delta)
- NUMA1 (nuclear mitotic apparatus protein 1)
- RMDN3 (regulator of microtubule dynamics 3)
- SKA1 (spindle and kinetochore associated complex subunit 1)
- SKA2 (spindle and kinetochore associated complex subunit 2)
- SKA3 (spindle and kinetochore associated complex subunit 3)

Genes annotated directly: located in, IEA (6):
CAPN6, TUBG2, FAM110A, POLB, FAM161A, CDK1

Genes annotated directly: is active in, IBA (10):
A0A287AFW9, AURKA, AURKB, CCDC57, CEP57, CEP57L1, CLASP1, F1SMH1, RMDN2, TTL

Further genes annotated to more specific terms (27):
MAP9, LOC102165761, KLHL22, TUBGCP3, RAB11A, MAPRE3, HAUS8, CHMP2A, CUL3, HAUS1, HAUS4, HAUS7, CEP295, MAP1S, CHMP6, CHMP1A, HAUS5, MISP, CHMP2B, PAFAH1B1, KIF18A, CENPE, KIF18B, CHMP4A, CHMP5,
ZW10, CCSAP
